Phenotype: first polar body position variant
Species: Caenorhabditis elegans
Database: WormBase phenotype annotations
Description: Variations in the placement of the polar body formed in the first division of meiosis of a primary oocyte, compared to control. A polar body is the by-product of meiosis (destined to degenerate) in female or hermaphrodite animals.
Identifier: WBPhenotype:0000194
Parent terms: is a meiosis variant

Genes whose perturbation gives this phenotype (2):
- adn-1: (allele) WB:WBVar00241510
- adn-2: (allele) WB:WBVar00241561
